Organism: Rattus norvegicus
Source: miEAA, miRWalk GO mature

microRNAs (2):
- rno-miR-124-3p
- rno-miR-18a-5p

microRNA set: GO0060603 mammary gland duct morphogenesis
